Organism: Rattus norvegicus
Source: Gene Ontology annotations
Aspect: biological process
Evidence codes: IBA biological aspect of ancestor; IDA direct assay; IEA electronic annotation; IMP mutant phenotype; ISO sequence orthology; ISS sequence or structural similarity

Genes annotated directly (24):
- Ache (acetylcholinesterase): involved in, IMP PMID:12799140
- Amigo1 (adhesion molecule with Ig like domain 1): involved in, IDA PMID:12629050
- Cyfip1 (cytoplasmic FMR1 interacting protein 1): involved in, IMP PMID:16260607
- Dixdc1 (DIX domain containing 1): involved in, IMP PMID:19339625
- Ilk (integrin-linked kinase): involved in, IMP PMID:17490631
- Map6 (microtubule-associated protein 6): involved in, IMP PMID:28521134; IBA
- Metrn (meteorin, glial cell differentiation regulator): acts upstream of or within, ISO | involved in, IBA
- Nrdc (nardilysin convertase): involved in, ISS; ISO
- Ntrk2 (neurotrophic receptor tyrosine kinase 2): involved in, IMP PMID:10985347
- Picalm (phosphatidylinositol binding clathrin assembly protein): involved in, IMP PMID:18842885; IEA
- Plxnb1 (plexin B1): acts upstream of or within, ISO | involved in, IBA
- Plxnb2 (plexin B2): acts upstream of or within, ISO | involved in, IBA
- Plxnb3 (plexin B3): involved in, IBA
- Plxnd1 (plexin D1): involved in, IBA
- Robo1 (roundabout guidance receptor 1): involved in, ISO
- Robo2 (roundabout guidance receptor 2): involved in, ISO
- Rpl4 (ribosomal protein L4): involved in, IMP PMID:10964612
- Sema4d (semaphorin 4D): acts upstream of or within, ISO | involved in, IEA
- Shox2 (SHOX homeobox 2): involved in, ISO
- Skil (SKI-like proto-oncogene): involved in, IMP PMID:19339625; ISO
- Slitrk1 (SLIT and NTRK-like family, member 1): involved in, IEA; ISO
- Snap91 (synaptosome associated protein 91): involved in, IMP PMID:18842885; IEA
- Tiam1 (TIAM Rac1 associated GEF 1): acts upstream of or within, ISO | involved in, IMP PMID:11264310
- Trak1 (trafficking kinesin protein 1): involved in, IMP PMID:23395375

Genes annotated directly: acts upstream of or within, ISO (10):
Nin Stk25 Map2k2 Zeb2 Rufy3 Golga2 Stk11 Map2k1 Braf Nefl

Further genes annotated to more specific terms (64):
Adcy10 Adnp Anapc2 Apoe Arhgap32 Bcl11a Bdnf Bmpr2 Cdh2 Cdh4 Crabp2 Ctnnd2 Cxcl12 Dbn1 Dcx Disc1 Dscam Efna5 Eif2b2 Eif4g2 Ep300 Fn1 Fxn Gdi1 Golga4
Gsk3b Islr Islr2 Ist1 Jup L1cam Limk1 Lpar3 Lrp1 Macf1 Map1b Map3k13 Mapt Megf8 Myo5b Ndel1 Ngf Nrp1 Ntn1 Ntrk3 Pafah1b1 Pak1 Pou4f2 Rnd2 Rtn4
Sema5a Sema7a Shtn1 Smurf1 Srf Tnfrsf12a Trpc5 Trpv2 Twf2 Vegfa Vim Wnt3 Wnt3a Zfyve27

GO term: positive regulation of axonogenesis
Any process that activates or increases the frequency, rate or extent of axonogenesis.
Identifier: GO:0050772
Synonyms: up regulation of axonogenesis; up-regulation of axonogenesis; upregulation of axonogenesis
Parent terms: is a positive regulation of cell projection organization; is a positive regulation of neurogenesis; is a regulation of axonogenesis
Regulates: positively regulates axonogenesis
Child terms with annotated genes: positive regulation of axon extension (57); positive regulation of collateral sprouting (14)
